Human papillomavirus 145 regulatory protein (gene: E2)
Homo sapiens, Enrichr library Virus-Host PPI P-HIPSTer 2020

Set type: human proteins that interact, or are predicted to interact, with a virus or viral protein
Resource: http://phipster.org/

Genes (55):
- APP (amyloid beta precursor protein)
- ARHGEF4 (Rho guanine nucleotide exchange factor 4)
- ATM (ATM serine/threonine kinase)
- B2M (beta-2-microglobulin)
- BAG3 (BAG cochaperone 3)
- BRCA1 (BRCA1 DNA repair associated)
- BRDT (bromodomain testis associated)
- CD8A (CD8 subunit alpha)
- CDK2 (cyclin dependent kinase 2)
- CSNK2A1 (casein kinase 2 alpha 1)
- DIAPH1 (diaphanous related formin 1)
- ELAVL1 (ELAV like RNA binding protein 1)
- ENAH (ENAH actin regulator)
- ESR1 (estrogen receptor 1)
- EZR (ezrin)
- FASLG (Fas ligand)
- FN1 (fibronectin 1)
- GABARAP (GABA type A receptor-associated protein)
- GRB2 (growth factor receptor bound protein 2)
- GSK3B (glycogen synthase kinase 3 beta)
- HNRNPA0 (heterogeneous nuclear ribonucleoprotein A0)
- HNRNPA2B1 (heterogeneous nuclear ribonucleoprotein A2/B1)
- HNRNPA3 (heterogeneous nuclear ribonucleoprotein A3)
- HNRNPR (heterogeneous nuclear ribonucleoprotein R)
- HSP90AA1 (heat shock protein 90 alpha family class A member 1)
- ITGA4 (integrin subunit alpha 4)
- LILRB1 (leukocyte immunoglobulin like receptor B1)
- LRRK2 (leucine rich repeat kinase 2)
- MDM2 (MDM2 proto-oncogene)
- NUCLEOLIN (nucleolin multifunctional protein)
- PABPC4 (poly(A) binding protein cytoplasmic 4)
- PFAS (phosphoribosylformylglycinamidine synthase)
- RPL23 (ribosomal protein L23)
- RPS20 (ribosomal protein S20)
- SFN (stratifin)
- SFPQ (splicing factor proline and glutamine rich)
- SRC (SRC proto-oncogene, non-receptor tyrosine kinase)
- SRPK2 (SRSF protein kinase 2)
- SRSF3 (serine and arginine rich splicing factor 3)
- STAT1 (signal transducer and activator of transcription 1)
- STAT3 (signal transducer and activator of transcription 3)
- SYVN1 (synoviolin 1)
- TERF1 (telomeric repeat binding factor 1)
- TERF2 (telomeric repeat binding factor 2)
- TRIM28 (tripartite motif containing 28)
- TTN (titin)
- U2AF2 (U2 small nuclear RNA auxiliary factor 2)
- UBD (ubiquitin like modifier D)
- VCAM1 (vascular cell adhesion molecule 1)
- YWHAB (tyrosine 3-monooxygenase/tryptophan 5-monooxygenase activation protein beta)
- YWHAE (tyrosine 3-monooxygenase/tryptophan 5-monooxygenase activation protein epsilon)
- YWHAG (tyrosine 3-monooxygenase/tryptophan 5-monooxygenase activation protein gamma)
- YWHAH (tyrosine 3-monooxygenase/tryptophan 5-monooxygenase activation protein eta)
- YWHAQ (tyrosine 3-monooxygenase/tryptophan 5-monooxygenase activation protein theta)
- YWHAZ (tyrosine 3-monooxygenase/tryptophan 5-monooxygenase activation protein zeta)
